Organism: Homo sapiens
Source: Enrichr library Rare Diseases AutoRIF Gene Lists
Set type: genes associated with a disease
Resource: https://amp.pharm.mssm.edu/geneshot/

Genes (104):
ACE, AFM, AFP, AIP, ANG, APC, APOE, APOL1, APP, AQP4, ARC, ASL, BAD, BAX, BCL2, BCR, BDNF, BRAF, C2, C3, CA1, CA2, CA3, CAD, CASP3,
CCND1, CD34, CD4, CD44, CD68, CDC42, CDK4, CDKN2A, CDX2, CIC, COIL, COL1A1, CRP, CTNNB1, DEPDC5, EGF, EGFR, EPCAM, ERBB2, ERG, FAS, FN1, FOS, FUS, GAN,
GFAP, HCCS, HMOX1, HP, IDH1, IL10, ILK, INS, KIT, KRAS, KY, MKI67, MMP2, MMP9, MPO, MSC, MTOR, MYC, NF1, NODAL, NPS, NSF, PALM, PIK3CA, POLE,
POR, PRKN, PTEN, PTGS2, PTK2, PTK2B, RAC1, RAN, RB1, REN, RHO, RHOA, RPE, SMAD2, SRC, SRI, STAR, STAT3, TERT, TG, TGFB1, TLE5, TLR4, TNF, TP53,
TTPA, VEGFA, VIP, WT1

Gene list: Focal or multifocal malformations in neuronal migration
